Organism: Homo sapiens
Source: Gene Ontology annotations
Aspect: cellular component
Evidence codes: EXP inferred from experiment; IBA biological aspect of ancestor; IDA direct assay; IEA electronic annotation; ISS sequence or structural similarity

Genes annotated directly (10):
- MACO1 (macoilin 1): is active in, IBA | located in, IDA PMID:21589894; IEA
- SUCO (SUN domain containing ossification factor): located in, IEA
- PIGA (phosphatidylinositol glycan anchor biosynthesis class A): located in, EXP PMID:8900170; IEA
- UBA1 (ubiquitin like modifier activating enzyme 1): colocalizes with, IDA PMID:1376922
- PLOD2 (procollagen-lysine,2-oxoglutarate 5-dioxygenase 2): located in, EXP PMID:35601416; EXP PMID:39769143; IEA
- ZC3H12A (zinc finger CCCH-type containing 12A): located in, ISS; IEA
- CCDC47 (coiled-coil domain containing 47): located in, ISS; IEA
- PI4KB (phosphatidylinositol 4-kinase beta): located in, IEA
- TMEM97 (transmembrane protein 97): located in, EXP PMID:19583955; EXP PMID:34233061; IEA
- PLOD1 (procollagen-lysine,2-oxoglutarate 5-dioxygenase 1): located in, IEA

Further genes annotated to more specific terms (21):
- ALG5 (ALG5 dolichyl-phosphate beta-glucosyltransferase)
- ARL6IP1 (ARL6 interacting reticulophagy regulator 1)
- EPM2A (EPM2A glucan phosphatase, laforin)
- GNRH1 (gonadotropin releasing hormone 1)
- RP9 (RP9 pre-mRNA splicing factor)
- RPL27 (ribosomal protein L27)
- RPS26 (ribosomal protein S26)
- RPS28 (ribosomal protein S28)
- RPS29 (ribosomal protein S29)
- SEC61A1 (SEC61 translocon subunit alpha 1)
- SEC61A2 (SEC61 translocon subunit alpha 2)
- SEC61B (SEC61 translocon subunit beta)
- SEC61G (SEC61 translocon subunit gamma)
- SEC63 (SEC63 protein translocation regulator)
- SRP9 (signal recognition particle 9)
- SRPRA (SRP receptor subunit alpha)
- SRPRB (SRP receptor subunit beta)
- SSR1 (signal sequence receptor subunit 1)
- SSR2 (signal sequence receptor subunit 2)
- SSR3 (signal sequence receptor subunit 3)
- SSR4 (signal sequence receptor subunit 4)

GO term: rough endoplasmic reticulum membrane
The lipid bilayer surrounding the rough endoplasmic reticulum.
Identifier: GO:0030867
Synonyms: RER membrane; rough ER membrane
Parent terms: is a endoplasmic reticulum membrane; is a bounding membrane of organelle; part of rough endoplasmic reticulum
Child terms with annotated genes: signal recognition particle receptor complex (4); endoplasmic reticulum Sec complex (2); translocon complex (9); cytoplasmic side of rough endoplasmic reticulum membrane (7)
